Tongue cancer
Homo sapiens, Enrichr library Rare Diseases GeneRIF Gene Lists

Set type: genes associated with a disease
Resource: https://www.ncbi.nlm.nih.gov/gene/about-generif

Genes (136):
- MIR140 (microRNA 140)
- MACC1 (MET transcriptional regulator MACC1)
- MIR222 (microRNA 222)
- MMP2 (matrix metallopeptidase 2)
- FABP4 (fatty acid binding protein 4)
- KRT18 (keratin 18)
- MMP8 (matrix metallopeptidase 8)
- ABCG2 (ATP binding cassette subfamily G member 2 (JR blood group))
- PDPN (podoplanin)
- CDKN1B (cyclin dependent kinase inhibitor 1B)
- TRIM14 (tripartite motif containing 14)
- SOX2 (SRY-box transcription factor 2)
- SHH (sonic hedgehog signaling molecule)
- SERPINB5 (serpin family B member 5)
- SPARC (secreted protein acidic and cysteine rich)
- AURKA (aurora kinase A)
- SLC2A1 (solute carrier family 2 member 1)
- VHL (von Hippel-Lindau tumor suppressor)
- ICAM1 (intercellular adhesion molecule 1)
- PAK1 (p21 (RAC1) activated kinase 1)
- POU5F1 (POU class 5 homeobox 1)
- MAML2 (mastermind like transcriptional coactivator 2)
- KIF2A (kinesin family member 2A)
- CDKN1A (cyclin dependent kinase inhibitor 1A)
- NOTCH1 (notch receptor 1)
- CTNNB1 (catenin beta 1)
- MIR375 (microRNA 375)
- MAPK1 (mitogen-activated protein kinase 1)
- CYP1A1 (cytochrome P450 family 1 subfamily A member 1)
- CDKN2A (cyclin dependent kinase inhibitor 2A)
- FLT4 (fms related receptor tyrosine kinase 4)
- BCL2 (BCL2 apoptosis regulator)
- TLR9 (toll like receptor 9)
- MIR184 (microRNA 184)
- NOS2 (nitric oxide synthase 2)
- TP53 (tumor protein p53)
- MALAT1 (metastasis associated lung adenocarcinoma transcript 1)
- MIR138-1 (microRNA 138-1)
- MIR101-1 (microRNA 101-1)
- EZH2 (enhancer of zeste 2 polycomb repressive complex 2 subunit)
- IGF1R (insulin like growth factor 1 receptor)
- ZEB1 (zinc finger E-box binding homeobox 1)
- MIR21 (microRNA 21)
- RIPK1 (receptor interacting serine/threonine kinase 1)
- MMP1 (matrix metallopeptidase 1)
- RET (ret proto-oncogene)
- HMGA2 (high mobility group AT-hook 2)
- SP1 (Sp1 transcription factor)
- CXCL14 (C-X-C motif chemokine ligand 14)
- MTOR (mechanistic target of rapamycin kinase)
- UCA1 (urothelial cancer associated 1)
- PDCD1 (programmed cell death 1)
- MMP7 (matrix metallopeptidase 7)
- TERT (telomerase reverse transcriptase)
- FOXO3 (forkhead box O3)
- MMP14 (matrix metallopeptidase 14)
- PXN (paxillin)
- WT1 (WT1 transcription factor)
- MMP26 (matrix metallopeptidase 26)
- VIM (vimentin)
- MCL1 (MCL1 apoptosis regulator, BCL2 family member)
- MMP9 (matrix metallopeptidase 9)
- TWIST1 (twist family bHLH transcription factor 1)
- MTDH (metadherin)
- CXCL8 (C-X-C motif chemokine ligand 8)
- IL18 (interleukin 18)
- GSTM1 (glutathione S-transferase mu 1)
- KRT13 (keratin 13)
- CDH1 (cadherin 1)
- PIK3CA (phosphatidylinositol-4,5-bisphosphate 3-kinase catalytic subunit alpha)
- EGFR (epidermal growth factor receptor)
- VEGFC (vascular endothelial growth factor C)
- CA9 (carbonic anhydrase 9)
- JAG1 (jagged canonical Notch ligand 1)
- KRT19 (keratin 19)
- MIR15B (microRNA 15b)
- VEGFA (vascular endothelial growth factor A)
- FGFR3 (fibroblast growth factor receptor 3)
- PTK2 (protein tyrosine kinase 2)
- JUN (Jun proto-oncogene, AP-1 transcription factor subunit)
- HOXA10 (homeobox A10)
- SRC (SRC proto-oncogene, non-receptor tyrosine kinase)
- MYC (MYC proto-oncogene, bHLH transcription factor)
- FAM168A (family with sequence similarity 168 member A)
- ITGAV (integrin subunit alpha V)
- TP63 (tumor protein p63)
- HIF1A (hypoxia inducible factor 1 subunit alpha)
- SOD2 (superoxide dismutase 2)
- WWOX (WW domain containing oxidoreductase)
- LGALS3 (galectin 3)
- IL19 (interleukin 19)
- ITGB1 (integrin subunit beta 1)
- ZFX (zinc finger protein X-linked)
- MMP13 (matrix metallopeptidase 13)
- FRMD4A (FERM domain containing 4A)
- HDAC1 (histone deacetylase 1)
- ADAM10 (ADAM metallopeptidase domain 10)
- NOTCH3 (notch receptor 3)
- CIP2A (cellular inhibitor of PP2A)
- BRAF (B-Raf proto-oncogene, serine/threonine kinase)
- HPSE (heparanase)
- TGFB1 (transforming growth factor beta 1)
- ROCK2 (Rho associated coiled-coil containing protein kinase 2)
- PKM (pyruvate kinase M1/2)
- KRT8 (keratin 8)
- STAT3 (signal transducer and activator of transcription 3)
- BSG (basigin (Ok blood group))
- PLAUR (plasminogen activator, urokinase receptor)
- BECN1 (beclin 1)
- MUC1 (mucin 1, cell surface associated)
- PTEN (phosphatase and tensin homolog)
- IGFBP3 (insulin like growth factor binding protein 3)
- AKT1 (AKT serine/threonine kinase 1)
- PTGS2 (prostaglandin-endoperoxide synthase 2)
- ESR1 (estrogen receptor 1)
- ERBB2 (erb-b2 receptor tyrosine kinase 2)
- ITGB6 (integrin subunit beta 6)
- FASN (fatty acid synthase)
- LAMC2 (laminin subunit gamma 2)
- KRAS (KRas proto-oncogene, GTPase)
- CRP (C-reactive protein)
- BMI1 (BMI1 proto-oncogene, polycomb ring finger)
- CD44 (CD44 molecule (IN blood group))
- CD274 (CD274 molecule)
- EWSR1 (EWS RNA binding protein 1)
- CCND1 (cyclin D1)
- GSTT1 (glutathione S-transferase theta 1)
- CAV1 (caveolin 1)
- NFKB1 (nuclear factor kappa B subunit 1)
- GSK3B (glycogen synthase kinase 3 beta)
- NRP1 (neuropilin 1)
- FGFR1 (fibroblast growth factor receptor 1)
- AQP3 (aquaporin 3 (Gill blood group))
- OGG1 (8-oxoguanine DNA glycosylase)
- BLCAP (BLCAP apoptosis inducing factor)
- MIR24-1 (microRNA 24-1)
